# protein-glutamine gamma-glutamyltransferase activity

Organism: Rattus norvegicus
Source: Gene Ontology annotations
Aspect: molecular function
Evidence codes: EXP inferred from experiment; IBA biological aspect of ancestor; IEA electronic annotation; ISO sequence orthology; ISS sequence or structural similarity; NAS non-traceable author statement

Catalysis of the reaction: L-glutaminyl-[protein] + L-lysyl-[protein] = [protein]-L-lysyl-N(6)-5-L-glutamyl-[protein] + NH4+. This reaction is the formation of the N6-(L-isoglutamyl)-L-lysine isopeptide, resulting in cross-linking polypeptide chains; the gamma-carboxamide groups of peptidyl-glutamine residues act as acyl donors, and the 6-amino-groups of peptidyl-lysine residues act as acceptors, to give intra- and intermolecular N6-(5-glutamyl)lysine cross-links.

Genes annotated directly (10):
- F13a1 (coagulation factor XIII A1 chain): enables, IEA; ISS; IBA; ISO
- Tgm1 (transglutaminase 1): enables, NAS PMID:1979171; IEA; ISS; IBA; 1 more
- Tgm3 (transglutaminase 3): enables, IEA; ISS; IBA; ISO
- Kiaa1755 (KIAA1755 ortholog): enables, IEA
- Tgm4 (transglutaminase 4): enables, IEA; IBA; ISO
- Tgm7 (transglutaminase 7): enables, IEA; IBA
- Tgm2 (transglutaminase 2): enables, EXP PMID:16341586; IEA; IBA; ISO
- Tgm6 (transglutaminase 6): enables, IEA; IBA; ISO
- Epb42 (erythrocyte membrane protein band 4.2): enables, IEA
- Tgm5 (transglutaminase 5): enables, IEA; IBA

Identifier: GO:0003810
Synonyms: fibrinoligase activity; TGase activity; transglutaminase activity
Parent terms: is a aminoacyltransferase activity; is a catalytic activity, acting on a protein
